Organism: Bos taurus
Source: Gene Ontology annotations
Aspect: molecular function
Evidence codes: IEA electronic annotation

Genes annotated directly (1):
- KCNA5 (potassium voltage-gated channel subfamily A member 5): enables, IEA

GO term: voltage-gated potassium channel activity involved in bundle of His cell action potential repolarization
Enables the transmembrane transfer of a potassium ion by a voltage-gated channel through the plasma membrane of a bundle of His cell contributing to the repolarization phase of an action potential. A voltage-gated channel is a channel whose open state is dependent on the voltage across the membrane in which it is embedded.
Identifier: GO:0086087
Parent terms: is a voltage-gated potassium channel activity involved in cardiac muscle cell action potential repolarization
